prostaglandin transport
Danio rerio, Gene Ontology annotations

The directed movement of prostaglandins into, out of or within a cell, or between cells, by means of some agent such as a transporter or pore.

Identifier: GO:0015732
Parent terms: is a fatty acid transport; is a icosanoid transport
Aspect: biological process
Evidence codes: IBA biological aspect of ancestor

Genes annotated directly (2):
- slco3a1a (solute carrier organic anion transporter family member 3A1a): involved in, IBA
- slco3a1b (solute carrier organic anion transporter family member 3A1b): involved in, IBA
